Organism: Homo sapiens
Source: DrugCentral

Targets (8):
- ANXA1 (annexin A1): cytosolic other
- AR (androgen receptor): pKi 5.85; nuclear hormone receptor
- IL4 (interleukin 4): pIC50 8.33; cytokine
- IL5 (interleukin 5): pIC50 8.456; cytokine
- NR3C1 (nuclear receptor subfamily 3 group C member 1): agonist; mechanism of action; pEC50 8.88; nuclear hormone receptor
- NR3C2 (nuclear receptor subfamily 3 group C member 2): pEC50 9; nuclear hormone receptor
- PGR (progesterone receptor): pKi 6.25; nuclear hormone receptor
- PTGS2 (prostaglandin-endoperoxide synthase 2): pKi 6.886; enzyme

Compound: dexamethasone
